C1orf122 (Homo sapiens): relations recorded in MSigDB transcription factor motif sets

C1orf122 has its expression controlled by ATF2; ATP12A; CEBPA; CEBPB; CEBPG; DBP; E4F1; EBF2; ELF2; ELK1; ETS1; ETV4; FOXA1; FOXJ2; GABPA; GABPB2; HAND1; IRF1; LHX3; MAFG; MAZ; MEIS1; NF1; NFE2L1; NFIL3.
C1orf122 has its expression controlled by ONECUT1; PDX1; POU1F1; POU2F1; POU3F2; RREB1; SP1; SPI1; TEF; VSX1; ZNF384.